# dolichyl-phosphate-mannose-protein mannosyltransferase complex

Organism: Mus musculus
Source: Gene Ontology annotations
Aspect: cellular component
Evidence codes: IDA direct assay; IEA electronic annotation; ISO sequence orthology

A complex that possesses dolichyl-phosphate-mannose-protein mannosyltransferase activity; usually includes members of the PMT1 and PMT2 protein subfamilies.

Genes annotated directly (2):
- Pomt2 (protein-O-mannosyltransferase 2): part of, IDA PMID:18490429; IEA; ISO
- Pomt1 (protein-O-mannosyltransferase 1): part of, IDA PMID:18490429; IEA; ISO

Identifier: GO:0031502
Synonyms: protein O-mannosyltransferase complex
Parent terms: is a mannosyltransferase complex; is a membrane protein complex; is a endoplasmic reticulum protein-containing complex; part of endoplasmic reticulum membrane
